protein maturation by iron-sulfur cluster transfer (GO:0097428)
Homo sapiens, miEAA, GO Annotations indirect mature

microRNAs (123):
- hsa-miR-4772-3p
- hsa-miR-16-5p
- hsa-miR-7151-3p
- hsa-miR-375-3p
- hsa-miR-4794
- hsa-miR-26b-5p
- hsa-miR-4438
- hsa-miR-4309
- hsa-miR-181a-5p
- hsa-miR-4294
- hsa-miR-6765-3p
- hsa-miR-6731-5p
- hsa-miR-4694-3p
- hsa-miR-510-3p
- hsa-miR-6514-3p
- hsa-miR-935
- hsa-miR-548p
- hsa-miR-1304-3p
- hsa-miR-619-5p
- hsa-miR-6741-3p
- hsa-miR-5681a
- hsa-miR-3175
- hsa-miR-148a-5p
- hsa-miR-1289
- hsa-miR-4695-3p
- hsa-miR-661
- hsa-miR-1264
- hsa-miR-1182
- hsa-miR-1276
- hsa-let-7b-5p
- hsa-miR-892c-5p
- hsa-miR-1228-3p
- hsa-miR-2114-5p
- hsa-miR-4286
- hsa-miR-4262
- hsa-miR-4451
- hsa-miR-1226-3p
- hsa-miR-22-5p
- hsa-miR-181d-5p
- hsa-miR-3152-5p
- hsa-miR-545-3p
- hsa-miR-3913-5p
- hsa-miR-361-5p
- hsa-miR-6776-3p
- hsa-miR-548o-3p
- hsa-miR-6764-5p
- hsa-miR-129-5p
- hsa-miR-4763-3p
- hsa-miR-624-3p
- hsa-miR-6499-3p
- hsa-miR-4311
- hsa-miR-203a-3p
- hsa-miR-3132
- hsa-miR-635
- hsa-miR-6835-5p
- hsa-miR-590-3p
- hsa-miR-524-5p
- hsa-miR-155-5p
- hsa-miR-6890-3p
- hsa-miR-4726-3p
- hsa-miR-193a-3p
- hsa-miR-30a-5p
- hsa-miR-1302
- hsa-miR-92b-3p
- hsa-miR-4774-3p
- hsa-miR-1307-3p
- hsa-miR-197-5p
- hsa-miR-4757-3p
- hsa-miR-4701-5p
- hsa-miR-1292-3p
- hsa-miR-5007-5p
- hsa-miR-34a-5p
- hsa-miR-8085
- hsa-miR-607
- hsa-miR-29c-3p
- hsa-miR-3122
- hsa-miR-4284
- hsa-miR-5584-3p
- hsa-miR-1915-3p
- hsa-miR-4490
- hsa-miR-548t-3p
- hsa-miR-6514-5p
- hsa-miR-6778-3p
- hsa-miR-634
- hsa-miR-3065-3p
- hsa-miR-3198
- hsa-miR-193b-3p
- hsa-miR-520d-5p
- hsa-miR-193a-5p
- hsa-miR-759
- hsa-miR-6894-3p
- hsa-miR-181b-5p
- hsa-miR-548ap-3p
- hsa-miR-29b-3p
- hsa-miR-3199
- hsa-miR-4775
- hsa-miR-8052
- hsa-miR-6507-3p
- hsa-miR-6840-3p
- hsa-miR-4735-5p
- hsa-miR-1323
- hsa-miR-302f
- hsa-miR-6774-5p
- hsa-miR-365a-5p
- hsa-miR-664a-5p
- hsa-miR-4267
- hsa-miR-548aa
- hsa-miR-6823-3p
- hsa-miR-4298
- hsa-miR-6807-5p
- hsa-miR-365b-5p
- hsa-miR-6730-5p
- hsa-miR-3116
- hsa-miR-488-3p
- hsa-miR-24-3p
- hsa-miR-615-3p
- hsa-miR-1305
- hsa-miR-2114-3p
- hsa-miR-29a-3p
- hsa-miR-4638-5p
- hsa-miR-583
- hsa-miR-133a-5p
- hsa-miR-181c-5p
